Organism: Mus musculus
Source: miEAA, TransmiR Transcription factors precursor

microRNAs (2):
- mmu-mir-101c
- mmu-mir-26b

microRNA set: Rcor2
